# PMC7870953-41540 2021 169 MOESM9 ESM.xlsx-RREB1 Targets-Target Gene RREB1

Organism: Homo sapiens
Source: Enrichr library Rummagene transcription factors
Set type: gene sets mined from supplementary tables of open-access papers
Resource: https://rummagene.com/

Genes (196):
ADGRB2 AMER2 ANKEF1 APOL6 ARHGAP22 ARHGEF25 ATP8B1 ATXN7 BAALC BAIAP2L1 BEND5 BEND6 BEX1 BEX2 BEX3 BRD3OS BRINP2 BRSK1 C1QL2 CACNG3 CADM3 CCDC184 CD200 CD2AP CEND1
CFAP20 CGRRF1 CLDN11 CLDND1 CMTM5 COA5 CPT1C CRMP1 CRYAB DCTN3 DDI2 DIAPH1 DIRAS2 DLG4 DNER DOK5 DPYSL3 DPYSL5 DRP2 EFNB3 EHMT1 ELMOD1 ENHO ENO2 EPHB4
ERI3 ERLIN1 ERN1 FAIM2 FAM171B FAM181B FAM216A FAM219A FAM229B FLNB FMN2 FNDC3B FUNDC1 FURIN GABARAPL2 GABBR1 GAP43 GNL1 GOLGA7 GPC2 GPKOW GPR12 GPR162 GPR173 GPRC5D
GRIA4 HOOK1 HPCAL4 IDE IFI27 IFI27L1 IFI27L2 IGF2R ITM2C JUP KCTD17 KDM2A KHNYN KIF3C KIF5A KIFAP3 LNX2 LRP5 LRRC4C MAPRE3 MARVELD2 MFF MORN4 MSANTD4 MT3
MYH9 MYL6B NALCN NBEAL2 NDP NDRG4 NHSL3 NKAIN4 NRXN1 NRXN2 NUDT10 NUDT11 OAZ1 OCLN P2RY12 PAK5 PARD6A PATJ PCSK1N PEA15 PEX13 PFN2 PIANP PIP4P2 PJA1
PKIA PLPPR5 PNMA2 PNMA8A PNMA8B PPIL2 PPP1R17 PPP2R2B PPP2R5B PSME3IP1 PTN RAB11FIP1 RAB28 RAB33A RAB39B RAB8A RBM47 REEP2 RIPK1 RND2 RNF213 ROBO3 ROM1 RTF2 S100B
SACK1G SCAMP5 SCG2 SEPTIN3 SEZ6L SGCB SH2D4A SHISA4 SLC16A13 SLC32A1 SLC35D1 SLC45A1 SLC4A10 SLITRK2 SMARCD3 SNAP25 SNCA SORCS3 SPSB4 SRI STMN2 STMN3 STMN4 SV2A SVBP
SYNGR3 SYVN1 TAPBP TCEAL7 TIMP4 TMEM196 TMEM214 TMEM255A TMEM35A TMEM59L TRIM69 TTLL1 UBN1 UGGT1 VPS72 WDR36 XDH ZCCHC17 ZDHHC22 ZNF365 ZNF853

Study: PMC7870953
